Gene set: WM793
Species: Homo sapiens
Database: Harmonizome dataset CCLE Cell Line Gene Mutation Profiles
Set type: cell line
Association: gene-cell line associations by mutation of gene in cell line
Measurement: gene mutation by hybrid capture sequencing

Genes (116):
ABCC4, ADAM17, ADAM28, ADAMTS20, AKAP12, AKAP9, ALPK1, ALPK2, ARHGDIB, ARNT, BCR, BMP2K, BRAF, CARD10, CASP9, CATSPERB, CBFA2T3, CD160, CDK11B, CDK4, CDKL3, CEP43, CHD1, CHIC2, CLTCL1,
COL3A1, CREB3L2, CRTC1, CSNK2A2, CTBP2, CXCL12, CYFIP1, DKK1, DOCK3, DYRK2, EP300, EPHA6, ERCC5, ETV1, FASTK, FBN1, FER, FGF4, FGFR3, FLI1, FMN2, FN1, GRIA3, GUCY2C, HEPH,
HSP90B1, ILK, INHBA, KALRN, KAT6B, KLK7, KMT2C, LIMK1, LMTK2, LRRK2, MAF, MAML3, MAP2K4, MAP3K1, MAP3K14, MAP3K5, MAPKAPK3, MELK, MN1, MTCL1, MTUS2, MYH1, NACA, NCAM1, NCOA3,
NEK3, NFIA, NIN, NPM1, NPR1, NR1H2, NRBP1, NYNRIN, PBX1, PDGFB, PEX5L, PIK3C2G, PLK2, PRKACG, PRKCQ, PRKDC, PTEN, PTK2B, RAD50, RAPGEF2, RECQL4, RPS6KA5, RUNX2, SORL1, STK31,
TBK1, TCF21, TMEM123, TNN, TP63, TPR, TRPM7, TSC2, TTBK1, TTN, UNC13C, VEGFC, WEE2, YAP1, ZNF423, ZNF521
